thymus development
Danio rerio, ZFIN single-gene phenotypes, by affected structure or process

The process whose specific outcome is the progression of the thymus over time, from its formation to the mature structure. The thymus is a symmetric bi-lobed organ involved primarily in the differentiation of immature to mature T cells, with unique vascular, nervous, epithelial, and lymphoid cell components.

Identifier: GO:0048538
Parent terms: is a hematopoietic or lymphoid organ development; is a gland development
Child terms with annotated genes: thymus epithelium morphogenesis (1)
Aspect: biological process

Genes whose perturbation gives this phenotype (13):
- asm: (disrupted) asm<cz20/cz20> (AB) ZDB-PUB-080902-16
- cam: (disrupted) cam<cz32/cz32> (AB) ZDB-PUB-080902-16
- ccl25a (C-C motif chemokine ligand 25a): (delayed) fr101Tg + MO1-ccl25a ZDB-PUB-101018-34
- chd7 (chromodomain helicase DNA binding protein 7): (disrupted) chd7<ck004a/ck004a> ZDB-PUB-180122-2
- ext2 (exostosin glycosyltransferase 2): (disrupted) ext2<to273b/to273b>; la6Tg ZDB-PUB-170204-9
- extl3 (exostosin like glycosyltransferase 3): (disrupted) extl3<tm70g/tm70g>; la6Tg ZDB-PUB-170204-9
- foxn1 (forkhead box N1): (disrupted) fr101Tg + MO1-foxn1 ZDB-PUB-101018-34
- ikzf1 (IKAROS family zinc finger 1 (Ikaros)): (disrupted) ikzf1<t24980/t24980>; fr101Tg; fr103Tg/fr103Tg ZDB-PUB-120223-12
- il7r (interleukin 7 receptor): (disrupted) il7r<nku2/nku2> ZDB-PUB-180223-24
- jas: (disrupted) jas<cz18/cz18> (AB) ZDB-PUB-080902-16
- notch3 (notch receptor 3): (process quality) zdf8Tg + MO6-notch3 ZDB-PUB-140919-8
- prkdc (protein kinase, DNA-activated, catalytic subunit): (decreased process quality) prkdc<yu27/yu27> (AB) ZDB-PUB-160828-5
- sart3 (spliceosome associated factor 3, U4/U6 recycling protein): (disrupted) sart3<cz11/cz11> (AB) ZDB-PUB-080902-16; (disrupted) sart3<cz5/cz5> (AB) ZDB-PUB-080902-16; (disrupted) sart3<cz3/cz3> (AB) ZDB-PUB-080902-16
